Organism: Mus musculus
Source: Gene Ontology annotations
Aspect: molecular function
Evidence codes: IBA biological aspect of ancestor; IDA direct assay; IEA electronic annotation; IMP mutant phenotype; ISO sequence orthology

Genes annotated directly (5):
- Slc15a4 (solute carrier family 15, member 4): enables, IDA PMID:21277849; IMP PMID:29784761; IBA; ISO; 1 more
- Slc38a3 (solute carrier family 38, member 3): enables, IDA PMID:10716701; IBA; ISO; IEA
- Slc38a5 (solute carrier family 38, member 5): enables, ISO; IEA
- Slc66a1 (solute carrier family 66 member 1): enables, IBA; IEA; ISO
- Slc7a1 (solute carrier family 7 (cationic amino acid transporter, y+ system), member 1): enables, IEA; ISO

GO term: L-histidine transmembrane transporter activity
Enables the transfer of L-histidine from one side of a membrane to the other. L-histidine is 2-amino-3-(1H-imidazol-4-yl)propanoic acid.
Identifier: GO:0005290
Parent terms: is a aromatic amino acid transmembrane transporter activity; is a basic amino acid transmembrane transporter activity; is a L-amino acid transmembrane transporter activity; is a azole transmembrane transporter activity
Child terms with annotated genes: L-histidine, sodium:proton antiporter activity (2)
